Hemihyperplasia-multiple lipomatosis syndrome
Homo sapiens, Orphanet rare diseases and associated genes

Hemihyperplasia-multiple lipomatosis syndrome is a rare, genetic overgrowth syndrome characterized by non- progressive, asymmetrical, moderate hemihyperplasia (frequently affecting the limbs) associated with slow growing, painless, multiple, recurrent, subcutaneous lipomatous masses distributed throughout entire body (in particular back, torso, extremities, fingers, axillae). Superficial vascular malformations may also be associated. Increased risk of intra-abdominal embryonal malignancies may be associated.

Identifier: ORPHA:276280
Parent terms: is a Malformation syndrome with hamartosis; is a PIK3CA-related overgrowth spectrum disorder; is a Syndrome or malformation associated with head and neck malformations; is a PIK3CA-related overgrowth spectrum disorder with vascular malformation; is a Rare capillary malformation with associated anomalies; is a Genetic skin tumor or hamartoma; is a Genetic syndrome or malformation associated with head and neck malformations; is a Rare skin tumor or hamartoma

Associated genes (1):
- PIK3CA (phosphatidylinositol-4,5-bisphosphate 3-kinase catalytic subunit alpha): disease-causing somatic mutation(s), PMID:24782230
